# HCG4P7

Organism: Homo sapiens
Source: miEAA, NPInter mature

microRNAs (3):
hsa-miR-6893-3p, hsa-miR-652-3p, hsa-miR-370-3p
